post-embryonic development
Canis lupus familiaris, Gene Ontology annotations

The process whose specific outcome is the progression of the organism over time, from the completion of embryonic development to the mature structure. See embryonic development.

Identifier: GO:0009791
Parent terms: is a multicellular organismal process; part of multicellular organism development
Child terms with annotated genes: post-embryonic animal morphogenesis (1); post-embryonic hemopoiesis (2)
Aspect: biological process
Evidence codes: IBA biological aspect of ancestor; IEA electronic annotation

Genes annotated directly (3):
- U2AF1L4 (U2 small nuclear RNA auxiliary factor 1 like 4): involved in, IEA
- STK36 (serine/threonine kinase 36): involved in, IEA
- C12orf57: involved in, IBA; IEA

Further genes annotated to more specific terms (3):
VPS54, JAK2, KAT8
